Relations of Homo sapiens NEURL4 in curated interaction databases, through Pathway Commons

NEURL4 interacts with ABCF1 (IntAct) [PMID 29426014]; ACSL3 (IntAct) [PMID 29426014]; AIMP1 (IntAct) [PMID 29426014]; AIMP2 (IntAct) [PMID 29426014]; ALS2 (IntAct) [PMID 29426014]; ANKHD1 (IntAct) [PMID 29426014]; APBB1 (IntAct/BioGRID) [PMID 28514442, 29426014, 33961781]; APEX1 (BioGRID) [PMID 28986522]; AREG (BioGRID) [PMID 26186194]; ARHGAP31 (IntAct) [PMID 29426014]; ARHGEF28 (IntAct) [PMID 29426014]; ARID1B (IntAct) [PMID 29426014]; ARL6IP4 (IntAct) [PMID 29426014]; ATAD3A (IntAct) [PMID 29426014]; BICD2 (BioGRID) [PMID 28718761, 33961781]; BIRC6 (IntAct) [PMID 29426014]; BRCA2 (IntAct) [PMID 29426014]; BRD4 (BioGRID) [PMID 30554943]; C1QBP (IntAct) [PMID 29426014]; C1orf43 (IntAct) [PMID 29426014]; CALM2 (IntAct) [PMID 29426014]; CAMK2D (IntAct) [PMID 29426014]; CAPN1 (IntAct) [PMID 29426014]; CAVIN1 (BioGRID) [PMID 33961781]; CCDC136 (IntAct/BioGRID) [PMID 28514442, 33961781].
NEURL4 interacts with CCDC6 (IntAct) [PMID 29426014]; CCDC65 (IntAct/BioGRID) [PMID 28514442, 33961781]; CCDC8 (BioGRID) [PMID 24711643]; CCDC85C (IntAct) [PMID 29426014]; CCP110 (IntAct/BioGRID) [PMID 22261722, 22441691, 23486064, 29426014]; CDK5RAP1 (IntAct) [PMID 29426014]; CDR2 (IntAct/BioGRID) [PMID 28514442, 33961781]; CENPE (IntAct) [PMID 29426014]; CENPF (IntAct) [PMID 29426014]; CEP135 (BioGRID) [PMID 34079125]; CEP162 (IntAct/BioGRID) [PMID 26638075]; CEP170 (IntAct/BioGRID) [PMID 22261722, 29426014]; CEP250 (BioGRID) [PMID 23443559]; CEP290 (IntAct/BioGRID) [PMID 22261722, 26638075, 29426014]; CEP350 (IntAct) [PMID 29426014]; CEP55 (IntAct) [PMID 29426014]; CEP76 (IntAct/BioGRID) [PMID 22441691]; CEP97 (IntAct/BioGRID) [PMID 22261722, 22441691, 23486064, 29426014]; CLPP (IntAct/BioGRID) [PMID 29426014, 32628020, 33961781]; CLXN (BioGRID) [PMID 33961781]; CNTROB (IntAct) [PMID 22441691]; COPS3 (IntAct) [PMID 29426014]; COPS8 (IntAct) [PMID 29426014]; CORO2A (IntAct) [PMID 29426014]; CPT1A (IntAct) [PMID 29426014].
NEURL4 interacts with DBNL (IntAct/BioGRID/HPRD) [PMID 17353931, 26186194, 28514442, 29426014, 33961781]; DDR2 (IntAct/BioGRID) [PMID 35384245]; DENND4A (IntAct) [PMID 29426014]; DGKD (IntAct) [PMID 29426014]; DNAJC13 (IntAct) [PMID 29426014]; DNAJC7 (IntAct/BioGRID) [PMID 28514442, 29426014, 33957083, 33961781]; DUSP26 (IntAct/BioGRID) [PMID 27880917]; ECH1 (IntAct/BioGRID) [PMID 29426014, 33961781]; ECI2 (IntAct/BioGRID) [PMID 22261722, 29426014]; EIF3C (IntAct/BioGRID) [PMID 29426014, 33961781]; ERCC3 (IntAct) [PMID 29426014]; ESR2 (BioGRID) [PMID 29509190]; FAM120B (IntAct) [PMID 29426014]; FAM98A (IntAct/BioGRID) [PMID 28514442, 33961781]; FARP2 (BioGRID) [PMID 33961781]; FBXL5 (IntAct/BioGRID) [PMID 28514442, 33961781]; FBXO3 (IntAct) [PMID 29426014]; FBXO45 (IntAct/BioGRID) [PMID 27173435]; FEZF1 (BioGRID) [PMID 33961781]; GALC (IntAct/BioGRID) [PMID 27173435]; GCG (BioGRID) [PMID 33961781]; GFOD1 (IntAct) [PMID 29426014]; GLUD1 (IntAct) [PMID 29426014]; GPI (BioGRID) [PMID 22261722]; GRIN2A (BioGRID) [PMID 33961781].
NEURL4 interacts with GTF2H1 (IntAct) [PMID 29426014]; GTF2H4 (IntAct) [PMID 29426014]; HERC2 (IntAct/BioGRID) [PMID 22261722, 25476789, 28977907, 29426014, 29511261, 30279242 and 1 more]; HSDL2 (IntAct/BioGRID) [PMID 28514442, 33961781]; IARS2 (IntAct) [PMID 29426014]; IGSF3 (IntAct) [PMID 29426014]; KIF20A (IntAct/BioGRID) [PMID 26496610]; KIF5B (IntAct) [PMID 29426014]; KIF5C (IntAct) [PMID 29426014]; KLC1 (IntAct) [PMID 29426014]; KLHL15 (IntAct) [PMID 29426014]; KRT2 (BioGRID) [PMID 33961781]; KRT33B (IntAct) [PMID 29426014]; KRT36 (IntAct) [PMID 29426014]; KRT6B (IntAct) [PMID 29426014]; KRT84 (IntAct) [PMID 29426014]; KTN1 (IntAct/BioGRID) [PMID 22261722, 29426014]; LACTB (IntAct) [PMID 29426014]; LARS1 (IntAct) [PMID 29426014]; LGALS3BP (IntAct/BioGRID) [PMID 28514442, 33961781]; LRRC31 (BioGRID) [PMID 33005030]; LRRK2 (BioGRID) [PMID 26355680]; MAGEA9 (BioGRID) [PMID 33961781]; MAGEA9B (BioGRID) [PMID 33961781]; MAP1B (IntAct) [PMID 29426014].
NEURL4 interacts with MAP1LC3A (IntAct/BioGRID) [PMID 35044719]; MAP1LC3B (IntAct) [PMID 35044719]; MAP4 (IntAct/BioGRID) [PMID 29426014, 35271311]; MAP7 (BioGRID) [PMID 33961781]; MAP7D1 (IntAct/BioGRID) [PMID 22261722, 29426014]; MAP7D2 (IntAct/BioGRID) [PMID 28514442, 33961781]; MAP9 (IntAct) [PMID 29426014]; MAPK6 (IntAct/BioGRID) [PMID 22261722, 23602568, 26972000, 28514442, 29426014, 32707033 and 1 more]; MAPKAPK5 (IntAct/BioGRID) [PMID 29426014, 32707033]; MAPT (IntAct) [PMID 35063084]; MED23 (IntAct) [PMID 29426014]; METAP2 (IntAct) [PMID 29426014]; MRPL10 (BioGRID) [PMID 33961781]; MRPL12 (BioGRID) [PMID 33961781]; MRPL53 (BioGRID) [PMID 33961781]; MTAP (IntAct) [PMID 29426014]; MTUS1 (IntAct) [PMID 29426014]; MYCBP2 (IntAct/BioGRID) [PMID 27173435]; MYO5A (IntAct) [PMID 29426014]; MYO5B (IntAct) [PMID 29426014]; MYO9B (IntAct) [PMID 29426014]; NAA10 (IntAct) [PMID 29426014]; NAT10 (IntAct/BioGRID) [PMID 29426014, 33961781]; NCKAP5 (BioGRID) [PMID 33961781]; NCOA4 (IntAct/BioGRID) [PMID 28514442].
NEURL4 interacts with NEK9 (IntAct) [PMID 29426014]; NKAP (IntAct) [PMID 29426014]; NME7 (IntAct) [PMID 29426014]; NPIPB6 (BioGRID) [PMID 33961781]; NUF2 (BioGRID) [PMID 33961781]; ODAD3 (BioGRID) [PMID 26186194]; ODF2 (IntAct/BioGRID) [PMID 26638075]; PATZ1 (IntAct) [PMID 29426014]; PCM1 (BioGRID) [PMID 22261722]; PDGFD (IntAct/BioGRID) [PMID 28514442, 33961781]; PEG10 (IntAct) [PMID 29426014]; PI4KA (IntAct) [PMID 29426014]; PIKFYVE (IntAct) [PMID 29426014]; PLEKHA4 (BioGRID) [PMID 31091453]; PLOD2 (IntAct) [PMID 29426014]; PNKD (IntAct) [PMID 29426014]; PNMA2 (BioGRID) [PMID 33961781]; POLR2A (IntAct/BioGRID) [PMID 22261722, 29426014]; POLR2B (IntAct) [PMID 29426014]; POLR2C (IntAct) [PMID 29426014]; POLR2D (IntAct) [PMID 29426014]; POLR2G (IntAct) [PMID 29426014]; POLR2H (IntAct) [PMID 29426014]; POLR2I (IntAct) [PMID 29426014]; POLR2J (IntAct) [PMID 29426014].
NEURL4 interacts with POLR2K (IntAct) [PMID 29426014]; POLR2M (IntAct) [PMID 29426014]; PPL (BioGRID) [PMID 33961781]; PPP1R13B (IntAct) [PMID 29426014]; PRIMPOL (IntAct/BioGRID) [PMID 28514442, 33961781]; PSMA5 (IntAct/BioGRID) [PMID 29426014]; PSMC1 (IntAct/BioGRID) [PMID 26496610]; PSMC2 (IntAct/BioGRID) [PMID 26186194, 28514442, 33961781]; PSMC4 (BioGRID) [PMID 33961781]; PSMD2 (BioGRID) [PMID 33961781]; PSMD4 (IntAct/BioGRID) [PMID 29426014]; PTPN13 (IntAct) [PMID 29426014]; RAB5A (BioGRID) [PMID 26355680]; RAB5B (BioGRID) [PMID 26355680]; RALGAPA1 (IntAct) [PMID 29426014]; RALGAPB (IntAct) [PMID 29426014]; RANGAP1 (IntAct) [PMID 29426014]; RB1CC1 (BioGRID) [PMID 34226595]; RBL1 (IntAct) [PMID 29426014]; RET (BioGRID) [PMID 22261722]; RETNLB (BioGRID) [PMID 33961781]; RFC4 (IntAct/BioGRID) [PMID 27173435]; RGPD5 (IntAct) [PMID 29426014]; RGPD6 (IntAct) [PMID 29426014]; RNF166 (BioGRID) [PMID 26186194].
NEURL4 interacts with RPA1 (BioGRID) [PMID 22261722]; RPA2 (BioGRID) [PMID 22261722]; RPA3 (BioGRID) [PMID 22261722]; RPAP2 (IntAct) [PMID 29426014]; RPS24 (BioGRID) [PMID 33961781]; RYBP (IntAct/BioGRID) [PMID 34316702]; SAMD3 (BioGRID) [PMID 33961781]; SASS6 (IntAct) [PMID 22441691]; SCML1 (IntAct) [PMID 29426014]; SCN3A (IntAct) [PMID 29426014]; SCN4A (IntAct) [PMID 29426014]; SCN9A (IntAct) [PMID 29426014]; SGO1 (BioGRID) [PMID 33961781]; SKIC2 (IntAct) [PMID 29426014]; SKIC3 (IntAct) [PMID 29426014]; SLC25A12 (IntAct) [PMID 29426014]; SLC25A4 (IntAct) [PMID 29426014]; SLK (IntAct) [PMID 29426014]; SMARCA2 (IntAct) [PMID 29426014]; SMARCD2 (IntAct) [PMID 29426014]; SMC1B (IntAct) [PMID 29426014]; SMC2 (IntAct) [PMID 29426014]; SMC3 (IntAct/BioGRID) [PMID 26496610]; SNAI1 (BioGRID) [PMID 29331416]; SOST (BioGRID) [PMID 33961781].
NEURL4 interacts with SPAG5 (IntAct/BioGRID) [PMID 27173435]; SPZ1 (IntAct/BioGRID) [PMID 26186194, 28514442, 33961781]; SSBP1 (BioGRID) [PMID 32877691, 33961781]; STK4 (IntAct) [PMID 29426014]; TCHP (IntAct) [PMID 29426014]; TP53 (IntAct/BioGRID) [PMID 22653443, 28977907]; TRPM7 (IntAct) [PMID 29426014]; TUBA1C (IntAct) [PMID 29426014]; TUBB4A (IntAct) [PMID 29426014]; TUBB4B (BioGRID) [PMID 35271311]; TUBB6 (IntAct) [PMID 29426014]; UBE2O (IntAct) [PMID 29426014]; UBE3A (IntAct/BioGRID) [PMID 22645313, 29426014, 30257870]; USP15 (IntAct) [PMID 29426014]; USP16 (IntAct/BioGRID) [PMID 28514442, 29426014, 33961781]; USP19 (IntAct/BioGRID) [PMID 19615732, 29426014]; USP20 (IntAct/BioGRID) [PMID 19615732, 23486064]; USP33 (BioGRID) [PMID 23486064]; USP9X (IntAct) [PMID 29426014]; VAC14 (IntAct/BioGRID) [PMID 22261722, 29426014]; VCP (IntAct) [PMID 29426014]; WARS1 (IntAct) [PMID 29426014]; XPA (BioGRID) [PMID 33961781]; ZBTB1 (IntAct) [PMID 29426014]; ZCCHC10 (IntAct/BioGRID) [PMID 29426014, 33961781].
NEURL4 interacts with ZNF106 (IntAct) [PMID 29426014]; ZNF286A (IntAct/BioGRID) [PMID 28514442, 33961781]; ZNF451 (IntAct/BioGRID) [PMID 29426014, 33961781]; ZNF669 (IntAct/BioGRID) [PMID 28514442, 33961781]; ZNRD2 (IntAct/BioGRID) [PMID 22261722, 29426014, 33961781]; ZRANB1 (BioGRID) [PMID 33853758].
NEURL4 is in a complex with HERC2 (CORUM) [PMID 22645313]; MAPK6 (CORUM) [PMID 22645313]; UBE3A (CORUM) [PMID 22645313].